# hsa-miR-17

Organism: Homo sapiens
Source: Harmonizome dataset TargetScan Predicted Conserved microRNA Targets
Set type: microRNA
Association: target gene-microRNA associations predicted using conserved miRNA seed sequences
Measurement: association by computational motif search

microRNA 17. microRNAs (miRNAs) are short (20-24 nt) non-coding RNAs that are involved in post-transcriptional regulation of gene expression in multicellular organisms by affecting both the stability and translation of mRNAs. miRNAs are transcribed by RNA polymerase II as part of capped and polyadenylated primary transcripts (pri-miRNAs) that can be either protein-coding or non-coding. The primary transcript is cleaved by the Drosha ribonuclease III enzyme to produce an approximately 70-nt stem-loop precursor miRNA (pre-miRNA), which is further cleaved by the cytoplasmic Dicer ribonuclease to generate the mature miRNA and antisense miRNA star (miRNA*) products. The mature miRNA is incorporated into a RNA-induced silencing complex (RISC), which recognizes target mRNAs through imperfect base pairing with the miRNA and most commonly results in translational inhibition or destabilization of the target mRNA. The RefSeq represents the predicted microRNA stem-loop. [provided by RefSeq, Sep 2009] (NCBI Entrez Gene Database, 406952)

Genes (1211):
TRAPPC14, BTG3, PTHLH, EPHA4, FBXO48, DORIP1, FJX1, DDHD1, PKD2, ZNFX1, FZD3, SEMA7A, PTPN4, PGM2L1, UEVLD, MASTL, SSH2, CENPQ, ZFYVE26, ATG16L1, KIF23, SGTB, CRY2, HAUS8, DENND5B,
TAOK3, CCL1, STRIP2, ANKRD29, EMSY, ZFYVE9, FGD4, GPR6, ISM2, E2F5, ZBTB18, PRRG1, RAB11FIP5, RSRP1, TRIP11, UNC80, LAMA3, HSPA8, ANO6, DUSP2, SEMA4B, PTPDC1, JPT1, NKIRAS1, RASL11B,
ARL1, MKNK2, RNF128, ZNF148, TNFRSF21, PFKP, SLAIN2, HBP1, FBXL5, ABHD5, CHRM2, PPP1R3B, EZH1, DERL2, PBX3, VSX1, CD69, CEP97, TGFBR2, NAGK, LYST, TP73, ENPP5, FRMD6, IRF9,
CAPRIN2, DDIAS, HSPA6, RGMB, PLEKHA3, NIN, NPLOC4, TRIM3, COX7A2L, ADGRD1, TNKS2, PDCD1LG2, ITGB8, OSM, URI1, FYCO1, ATL3, ANKRD9, MFN2, FAM117B, BAMBI, NABP1, ST8SIA2, MINK1, ETV1,
ATP1A2, COQ2, ARHGEF10, HECTD2, DOCK4, KMT2A, MARCHF4, TRIM36, SLC46A3, PPP3R1, MIMS1, TAOK2, AHNAK, ZNF597, CDC37L1, SACS, GUCY1A1, XRN1, RASD1, RGMA, FAM13C, RSRC2, SLC22A23, FAM219B, ZFPM2,
POLR3G, REST, VANGL1, ARHGAP26, MED12L, EGLN3, CALD1, APCDD1, RHOC, MAP3K2, BTBD10, RPS6KA5, TRPV6, CROT, SLC16A6, MARCHF8, PTGR3, SH2D5, LIMA1, TCF7L1, SIK1, CCNG2, OXR1, PRR15, C2CD2,
TRIP10, L3MBTL3, NUP35, ST6GALNAC3, HOXB13, PPP1R21, ZNF652, EFCAB14, CEP120, CTSA, ANKRD52, AP2B1, NRIP3, DRD1, TMEM64, JAK1, TRAPPC10, EREG, KPNA2, RUFY2, USP31, PURB, MYCN, GNB5, SLC25A27,
PLS1, VASH2, MAP3K5, LHX6, SSH1, FNDC3A, ZFAND4, RASSF2, CMTR2, STC1, CRIPT, BRMS1L, SNX8, LRCH1, DSG4, GPR137C, NIBAN1, BNIP2, FGD5, STK17B, CD274, HLF, WDR37, MBD2, ARHGAP1,
ARID4B, ZNF25, EXPH5, SAMD12, FBXO21, TRIM37, SLC2A4, USP3, MCL1, OSR1, SOS1, PEX5L, ATAD2, HEG1, ZNF2, GAB1, PKD1, PTPN3, HMBOX1, CDC23, MOSMO, MAP3K9, VLDLR, ZBTB33, KMT2B,
OSBPL5, WFS1, ATXN7L1, ZBTB9, BAHD1, SMOC2, SMOC1, ITFG1, ARID4A, SRGAP1, F3, ST6GALNAC6, UBE2J1, GNS, NTN4, ANKRD50, SRSF12, P2RX4, FIBIN, SLC29A2, DYNC1LI2, PDGFRA, RAPGEF4, GABPB1, SYTL4,
ZFYVE16, KAT2B, ABCA1, KIAA1191, U2SURP, NR2C1, SLC16A9, TTC39C, QKI, DEDD, USP28, TIMM17A, UNK, MSMO1, CNOT7, GNPDA2, STYX, ZBTB21, PAPOLB, ZC3H7B, IGSF10, RRM2, EGR2, TGFB1I1, DAB2,
TMEM131L, MKRN1, ULK1, TXNIP, F2R, PTGDR, ZXDA, SLITRK2, BNIP3L, DNAJB6, NRSN1, NR4A2, ITPRIPL2, B3GALT2, ZNF236, UCP3, LRRC55, TMEM100, ZNF800, TSG101, PPARA, SERP1, USP24, CFL2, FOXL2,
GOSR1, TANC1, RRAGD, TRIM66, PAK5, ANKIB1, CXCL14, C2orf69, ARHGAP12, PAPOLA, C9orf40, OTUD1, CC2D1A, HPS5, CPEB3, LRRC20, AEN, TAGAP, NRP2, CDCA7, PBK, SALL1, MAT2B, FRZB, TWF1,
AMER2, SLITRK3, ZNF532, SAR1B, EGLN1, TOPORS, SUCO, RETREG2, DPYSL2, ERC1, MMP24, SINHCAF, KLHL28, ELK3, CXCL8, MIDN, CDC40, CASP2, ASF1A, MAPRE3, SLC33A1, KLF11, MEX3D, PRR16, SOCS6,
BMPR2, PAFAH2, RBL1, GMCL1, DLGAP1, SSX2IP, NCOA3, CAMTA1, ADAM9, DNAJC16, TBC1D17, LAPTM4A, SYNE1, ZNF367, KPNA3, PIP4K2A, UBC, TMX3, NCKAP5, CAMK2N2, FAT4, NCEH1, CORO2B, HAS2, RAP2C,
ZDHHC1, ZDHHC8, PPP1R15B, CAPN15, MORF4L1, TLCD3A, SORL1, SASH1, AFG1L, GRAMD1A, UBE2Q2, EPHA5, ARHGAP42, FCHO2, SMAD7, LDLR, NPAS3, NPAS2, LAMP5, KLHL22, IQSEC2, TET1, ORMDL3, MAP3K8, CCDC71L,
STK38, CANT1, UBE2W, CNN1, JRKL, POPDC1, ARHGEF3, SOX4, HECA, GOLGA1, ATG2B, GIGYF1, RBMS2, DIP2A, CEP128, TBC1D10C, TBC1D15, CNOT12, STK11, EFCAB5, NPAT, TMCC1, PHC3, ZHX2, HS3ST5,
CYBB, ZNF217, NEURL1B, TAFA1, KLHL20, IQSEC1, FGF5, TSHZ3, MYO1D, PGBD5, RNF6, TUSC2, POLQ, PDE3B, KCNJ8, IRAK4, KIAA1671, NANOS1, PLAGL2, TMEM25, ARAP2, HABP4, PKNOX1, ZNF280B, BICD2,
ZFP3, SLC41A1, UXS1, TPRG1L, SLC17A7, TRIM8, ENTPD4, SAMTOR, FBXO39, KIAA0513, ACBD5, SLC40A1, RORC, MMP2, KIF26B, NEDD4L, ARHGEF28, INTS6, FNDC3B, PIKFYVE, MFAP3L, EIF4G2, HIF1A, TIAM1, ZDHHC9,
RAB10, TMEM245, RELL1, ERI1, METAP1, FRMD4B, PLEKHA8, TMEM168, GABBR1, CSNK1G1, RSBN1, ANKRD13C, DDX5, REEP3, GIT2, LPGAT1, MTURN, RAPGEFL1, ZSCAN20, PLSCR4, ORAI1, SQSTM1, SNX9, RACGAP1, ZNF512B,
BCL11B, NBL1, SRCIN1, THRA, SCD5, MICOS10-NBL1, MAP3K12, BCL6B, WDFY3, GALNT10, MYNN, NR4A3, CHD5, TMEM123, CIT, NOL4, DCUN1D3, FOXQ1, DMTF1, ST3GAL1, KIF5A, NDEL1, TMUB2, LDLRAD3, ZC3H12C,
SLC45A4, TMBIM6, RAB22A, PSD, RPA2, EIF5A2, TIMP2, AKTIP, CENPO, UBASH3A, CEP57, AGFG2, QTMAN, PKN2, RPS6KA6, ARHGEF18, NR2C2, CRCT1, SIKE1, LMO3, CASP7, RAB12, DCBLD2, NBEA, ISM1,
COL4A1, MECP2, KLF10, FBXW11, SRPK2, CSGALNACT1, USP6, FAM13A, STAT3, PFN2, PPP6C, INO80, TMEM50B, FOXJ2, ERICH3, RND3, IPO7, MAP3K1, TP53INP1, STK33, DPYSL5, TMEM127, MCC, SLC39A6, TNFSF11,
GBF1, MAPRE1, ERBB3, NHLRC3, YTHDF3, TBC1D9, DUSP8, NHSL3, DENND10, RBM20, MAPK1, FBXO31, PITPNA, PIP4K2C, LIMK1, CHAF1A, FOXJ3, ARHGEF11, ATG14, ARHGEF7, PLEKHG1, SNX21, RUNDC1, FURIN, SOCS7,
BHLHE41, UBXN2A, BTBD7, UNKL, PAM, SLC4A4, FASTK, KLF3, NEK9, RASGEF1A, RASL12, SOBP, SNX16, TMEM167A, FGF4, CHD9, RPS6KA1, ELK4, NCOR1, ZBTB44, CCSER2, DPF3, ELAVL2, TXLNA, TLE4,
PGP, PHTF2, RBL2, LHX8, SCN1A, RAB5B, UBE3C, NEUROG1, LYSMD3, PAFAH1B2, USP32, LRIG1, PPP6R2, TET3, FAM199X, CYBRD1, SUMF1, IKZF4, HYCC2, GCC2, CRK, RPS6KA2, TNFAIP1, KMT2C, LASP1,
ZBTB6, TRPS1, MICAL3, KRT81, YPEL4, EPB41L5, HMGB3, PXYLP1, PTPN21, MAPK9, POU6F1, APP, ZNF362, WDFY2, RAPH1, CRIM1, FOXA1, SCN2A, TNRC6B, ZBTB4, TGOLN2, MYT1L, LRP1B, RABEP1, BBX,
MCM3, TSPAN9, PPP2R2A, VPS13C, ZBTB7A, RAPGEF5, FXR1, EPHA7, DCAF8, CEP170, ARL4C, RBM15B, RNF38, CDKN1A, GLIS3, USP53, ABCG4, COL4A3, NTRK3, CLIP4, S1PR1, TBX3, FRMD4A, PRR14L, ANKFY1,
RIMKLA, LRP8, SYAP1, RIMS2, SMAD5, OCRL, USP37, FAM117A, UPF3A, TACC1, LDLRAP1, SPOPL, SEPTIN2, WEE1, E2F1, PTPRD, TBL1X, FOXF1, DYNLT5, MAP7, EEA1, KCNMA1, SMAD6, ATXN1L, ADRA1B,
GPD2, WAC, RHO, HP1BP3, CUL3, B4GALT6, ZNF70, ITGA4, SLC11A1, ICMT, RNF2, AJUBA, ZBTB14, PANK3, CDH24, ZFP91, DNAJB9, BICRAL, PPP6R3, RETREG3, GID4, ANKRD12, FAM3C, EHD3, PLCB1,
AHRR, RAPGEF2, FAT2, KIF3B, FBXL3, SS18L1, EPHB4, NEUROG2, TRIM44, SFMBT1, RGL1, SFXN5, MED17, RNF13, NKX3-2, TOLLIP, RB1CC1, CCNT2, MRTFB, IL25, KLHL15, CHIC1, PKIA, SHOC2, BECN1,
HOOK3, UBQLN4, DAPK2, JCAD, SLC24A2, RBSN, SLC49A4, PFKFB3, FNBP1L, ZSCAN25, SLC39A9, SEMA5A, FAM131B, GGCX, TVP23B, JAZF1, MPDZ, SRGAP3, SCAMP5, DPP3, EIF4H, PLA2G6, CYP26B1, ARL4A, MAP3K11,
TBC1D8B, GPR137B, YOD1, CX3CL1, ZNF202, PTEN, CAPRIN1, MARS1, ACSL4, KLHL12, PHF1, SMURF1, WASF3, SIRT7, WIPF2, SCAMP2, BNC2, CNNM3, FAIM2, SIPA1L3, RORA, TNRC6C, FGD1, IRF1, PTP4A2,
CCND2, TRIOBP, ATG7, XRRA1, UBASH3B, GABBR2, PHLPP2, ZNF704, MYF5, TBC1D20, PLEKHO2, NAA30, ELOA, OTUD3, CSRNP3, CCDC25, ZFTA, CERS6, ACTR1A, ZNF385A, FMNL3, ATG2A, HCN4, MTMR2, MAP3K14,
ILDR1, CLUH, APBB2, CMPK1, NHS, TSC22D2, SPART, SPTY2D1, AGO1, CELSR2, CDC25A, ACAP2, ALDH1A3, TP53INP2, BMP2, YES1, JOSD1, RAB11FIP4, FBXO41, DNAJC27, OGA, RYBP, PCBP2, FBXO28, EEIG1,
PTBP1, AMPD3, TET2, MAP3K3, VEGFA, PLEKHM1, PTGFRN, RUNX3, SLC36A1, ITCH, FZD7, STX6, MBD5, PANX2, FBXO10, UBFD1, SULF1, CACUL1, DENND6A, ZNF697, TVP23C, MTMR3, CRAMP1, KDM2A, CAMTA2,
NBEAL1, ACVR1B, NHLH1, DMRTA2, MAPK4, AKAP11, SLC7A2, GMNC, LITAF, RAD23B, ADAR, SH3BP5, PREX1, VCL, ZBTB41, C3orf38, ALX4, BCL2L11, TAPT1, TENM1, PRDM12, PARD6B, MARCHF6, CLOCK, TADA2B,
RB1, PAFAH1B1, GXYLT1, MBTPS1, AP3D1, CABLES1, DENND11, CITED4, MSL1, TAL1, MIER2, CREBRF, SYNM, SLC6A9, FAM168A, MGLL, EFNB1, LRP4, RARB, MYLIP, PSEN1, EFNB2, ZBTB43, DNM2, NKX2-2,
SPRED1, CMTM4, SYNRG, M6PR, SESN2, CIC, RLIM, PCDHAC2, PCDHAC1, PCDHA10, PCDHA11, PCDHA12, PCDHA13, FAF2, PDLIM5, COL19A1, ZRANB1, PCDHA2, PCDHA3, PCDHA1, PCDHA6, PCDHA7, PCDHA4, PCDHA5, PCDHA8,
PCDHA9, VASP, FLT1, SKI, PHAF1, DEF8, CREB1, PLAG1, PCMTD1, UBE2QL1, HS2ST1, IPMK, CNGB3, NUFIP2, SMAD4, ZFY, CRTC3, PPP2CA, CCND1, YPEL2, PHF6, HAPSTR1, SOWAHC, FGF12, SP8,
TNS1, AKT3, RBMS1, ADIPOR2, MAST3, TPPP, CNOT6L, SH3PXD2A, SHANK2, SIRPA, FSTL4, ITPKB, UBR5, MTSS2, ADAMTS5, STXBP5, GAREM1, ZMYM2, ANKRD33B, TNRC6A, IRF2BP2, A1CF, KCNK10, PLXNA1, NIBAN2,
SYT7, OSTM1, RUBCN, SV2B, FZD4, TCF4, ANKH, PRDM2, ATOH8, USP54, TNFAIP3, ARSJ, IL17RD, PTPRO, DLC1, POU2F1, TRABD2B, SLC24A4, HMGA2, PRDM10, CCNJ, FEM1C, BCR, AFF1, SNTB2,
SLC9A2, NAPEPLD, MID1, KDM6B, SLC30A3, IP6K1, PEAK1, LYPD6, RPS6KA4, CYLD, KLF12, NAV2, PCYT1B, UTP25, PIK3R1, MYCL, MARCHF1, PHIP, YPEL1, SAMD8, NFAT5, RPS6KA3, UHMK1, GRHL2, PLCXD3,
AAK1, PDK3, FOXK2, GLDN, GATAD2B, ADAMTSL2, WNK1, TAOK1, PRRG4, PPM1A, DOK6, USP46, ENTREP2, CYB561D1, PPARGC1B, PTPRJ, DNAL1, ABL2, ERO1B, TTC9, PPP2R3A, ZNF618, EPB41, TENT5C, DYRK1A,
SEMA4G, DIP2C, APPL1, CREB5, LCOR, MTF1, MYO5B, ZBTB8A, SCML2, RCOR1, MBNL3, E2F2, CADM2, GPC6, PRKACB, RASSF3, RNF4, ATP2B2, LIF, MARK4, NEUROD2, ZBTB47, DSTYK, RUNX1, NFIB,
VAV2, WNK3, KCNJ10, ST8SIA3, WWC2, C6orf120, IL6ST, GDA, CTDSPL2, DLGAP2, NACC2, MAPK1IP1L, FHIP2A, CDK6, SNRK, ZNF862, EGR3, AEBP2, BCL2L2, AK4, ZIC1, SLC1A2, NSD2, ASH1L, SCRT2,
SLC4A7, FRS2, ABHD2, PTGER3, SLC30A7, REPS2, PPARD, MLLT6, ITPR2, MXD1, SLC25A36, AFF2, RAB8B, SETD7, TTPAL, LUZP1, TSHZ2, USP13, AFF4, SLC5A3, ATXN1, RAPGEF1, USF3, XIAP, AKAP13,
RAB11FIP1, PDPR, PRRX1, PGAP1, SPRY4, E2F3, MKLN1, SLC48A1, MAP3K13, IGF2BP1, SERTAD2, AFG2A, MIER3, MCF2L, TANC2, GDF11, C3orf70, ARHGAP35, CELF2, FAT3, TMTC1, TMEM135, VAPA, ATP11A, THRB,
HDAC4, WDR82, KIAA0232, CCDC50, KPNA4, PURA, SYNCRIP, XYLT1, ZMAT3, INO80D, SENP5

Link: http://www.targetscan.org/cgi-bin/targetscan/vert_70/targetscan.cgi?mirg=hsa-miR-17
